Organism: Xenopus tropicalis
Source: Gene Ontology annotations
Aspect: cellular component
Evidence codes: IBA biological aspect of ancestor; IEA electronic annotation

Genes annotated directly (2):
- bmf (Bcl2 modifying factor): part of, IBA
- myo16: part of, IEA; IBA

Genes annotated directly: part of, IEA (49):
ccdc102a myo10.2 myo9b LOC100495968 myo5b myh13 cgn LOC101730386 myo7a myh6 LOC100495212 myo15a myo3a myh2 myo1a cgnl1 myo19 myo5c LOC100495065 myo5a myh7l myh11 myo3b myh4 myo6
myo1f myo7b myo18b LOC101733172 LOC100485637 myo9a myh9 myo1d LOC100493121 myh4l LOC100495690 XB5900382 LOC100495802 LOC100493774 myo15b myo1e.2 myh7b myo1h myo1c myh15 myh8 myo1e myh3 myo10

Further genes annotated to more specific terms (12):
- calm1 (calmodulin 1 (phosphorylase kinase, delta))
- calml4 (calmodulin like 4)
- LOC100495638
- myh7
- myl1
- myl12b
- myl3
- myl4
- myl6
- myl9
- tnnc1 (troponin C1, slow skeletal and cardiac type)
- tnnc2 (troponin C2, fast skeletal type)

GO term: myosin complex
A protein complex, formed of one or more myosin heavy chains plus associated light chains and other proteins, that functions as a molecular motor; uses the energy of ATP hydrolysis to move actin filaments or to move vesicles or other cargo on fixed actin filaments; has magnesium-ATPase activity and binds actin. Myosin classes are distinguished based on sequence features of the motor, or head, domain, but also have distinct tail regions that are believed to bind specific cargoes.
Identifier: GO:0016459
Parent terms: is a protein-containing complex; part of actin cytoskeleton
Child terms with annotated genes: myosin II complex (31); unconventional myosin complex (1)
